# deoxycytidine deaminase activity (GO:0047844)

Organism: Homo sapiens
Source: miEAA, GO Annotations indirect mature

microRNAs (132):
hsa-let-7a-3p, hsa-miR-122-5p, hsa-miR-1227-3p, hsa-miR-1273h-5p, hsa-miR-129-5p, hsa-miR-1306-5p, hsa-miR-1307-3p, hsa-miR-143-5p, hsa-miR-149-3p, hsa-miR-185-3p, hsa-miR-1910-3p, hsa-miR-1911-3p, hsa-miR-193b-3p, hsa-miR-1976, hsa-miR-208a-3p, hsa-miR-208b-3p, hsa-miR-212-5p, hsa-miR-24-3p, hsa-miR-25-3p, hsa-miR-30b-3p, hsa-miR-30c-1-3p, hsa-miR-30c-2-3p, hsa-miR-3122, hsa-miR-3135b, hsa-miR-3145-5p,
hsa-miR-3160-3p, hsa-miR-3165, hsa-miR-3184-5p, hsa-miR-32-5p, hsa-miR-34b-3p, hsa-miR-3614-5p, hsa-miR-3621, hsa-miR-363-3p, hsa-miR-363-5p, hsa-miR-3652, hsa-miR-3658, hsa-miR-3664-3p, hsa-miR-3667-5p, hsa-miR-367-3p, hsa-miR-3674, hsa-miR-3675-5p, hsa-miR-3689a-3p, hsa-miR-3689b-3p, hsa-miR-3689c, hsa-miR-378a-5p, hsa-miR-383-3p, hsa-miR-3913-5p, hsa-miR-3934-3p, hsa-miR-423-5p, hsa-miR-4283,
hsa-miR-4284, hsa-miR-4325, hsa-miR-4329, hsa-miR-4430, hsa-miR-4433a-3p, hsa-miR-4437, hsa-miR-4487, hsa-miR-4489, hsa-miR-450a-1-3p, hsa-miR-4514, hsa-miR-4524a-3p, hsa-miR-4524b-3p, hsa-miR-455-3p, hsa-miR-4638-5p, hsa-miR-4640-5p, hsa-miR-4645-5p, hsa-miR-4673, hsa-miR-4692, hsa-miR-4707-5p, hsa-miR-4726-5p, hsa-miR-4728-5p, hsa-miR-4732-5p, hsa-miR-4753-3p, hsa-miR-4757-5p, hsa-miR-4768-3p,
hsa-miR-4768-5p, hsa-miR-4779, hsa-miR-483-5p, hsa-miR-485-5p, hsa-miR-499a-5p, hsa-miR-5008-5p, hsa-miR-504-3p, hsa-miR-508-5p, hsa-miR-5186, hsa-miR-519d-5p, hsa-miR-548ao-3p, hsa-miR-550b-2-5p, hsa-miR-558, hsa-miR-5587-3p, hsa-miR-5693, hsa-miR-6085, hsa-miR-6089, hsa-miR-640, hsa-miR-6499-3p, hsa-miR-6500-3p, hsa-miR-6511a-5p, hsa-miR-6512-3p, hsa-miR-6513-5p, hsa-miR-6516-5p, hsa-miR-665,
hsa-miR-6720-5p, hsa-miR-6744-3p, hsa-miR-6744-5p, hsa-miR-6745, hsa-miR-6763-3p, hsa-miR-6779-5p, hsa-miR-6780a-5p, hsa-miR-6785-5p, hsa-miR-6788-5p, hsa-miR-6790-3p, hsa-miR-6799-5p, hsa-miR-6809-3p, hsa-miR-6813-5p, hsa-miR-6817-3p, hsa-miR-6821-3p, hsa-miR-6832-5p, hsa-miR-6833-3p, hsa-miR-6843-3p, hsa-miR-6848-3p, hsa-miR-6849-3p, hsa-miR-6873-3p, hsa-miR-6878-3p, hsa-miR-6883-5p, hsa-miR-6884-5p, hsa-miR-7106-5p,
hsa-miR-7110-3p, hsa-miR-766-3p, hsa-miR-7703, hsa-miR-7977, hsa-miR-887-5p, hsa-miR-92a-3p, hsa-miR-92b-3p
